Structure: TR.app
Species: Caenorhabditis elegans
Database: WormBase anatomy annotations
Description: cell, which is the posterior descendent of TR.ap.
Identifier: WBbt:0007015
Parent terms: is a post-embryonic cell

Genes expressed here (1):
- tlp-1 (Zinc finger protein tlp-1): WBPaper00005188
